# Nr2f2 (nuclear receptor subfamily 2, group F, member 2)

Organism: Mus musculus
Source: DoRothEA
Confidence scale: A (highest, curated) to E (lowest, predicted from motifs or co-expression)

Confidence A, negative mode of regulation (4):
Apoa2, Apoa1, Hnf4a, Pou5f1

Confidence A, positive mode of regulation (15):
Acta1, Apob, Apoc2, Apoc3, Bglap, Bglap2, Bglap3, F9, Myh6, Myod1, Myog, Oxt, Penk, Ppara, Trf
